Set: negative regulation of border follicle cell migration (GO:1903687)
Species: Drosophila melanogaster
Database: FlyEnrichr library GO Biological Process GeneRIF
Set type: genes linked to the term through PubMed papers that mention both

Genes (10):
- apt (apontic)
- awd (abnormal wing discs)
- dome (domeless)
- Egfr (Epidermal growth factor receptor)
- kuz (kuzbanian)
- N (Notch)
- Pvr (PDGF- and VEGF-receptor related)
- Rab11 (Rab11)
- shi (shibire)
- Socs36E (Suppressor of cytokine signaling at 36E)
